# ZNF37A (zinc finger protein 37A)

Organism: Homo sapiens
Source: ChEA3 tissue library, skin
Content: genes co-expressed with the factor in samples of this tissue

Co-expressed genes (300):
CFAP69, CCDC122, INTU, TPH2, ADAM32, TRAPPC3L, FRK, CCDC144A, MIPOL1, RPAP2, ATP9B, KCNV1, ODF2L, NXNL2, CYP46A1, NOPCHAP1, FBXO15, CCDC169, HTN1, ZSCAN30, FAM228B, MYLK3, FSIP2, XRCC2, FCRL5,
KPNA5, SULT1B1, ZNF471, RP11-749H20.3, SPATA6L, ARHGAP15, AP002962.1, ASTN2, TMEM182, ANKRD36BP2, ATP10B, SZT2, SLFN12L, CLN5, TMEM212, DDHD1, PCDHA4, NEDD4, ZNF37BP, WDPCP, POTEC, TBC1D8B, PUS7L, HTRA4, EFHC1,
KYNU, FGF13, ASB3, ZDHHC15, ASB4, TCAF2, LDHAL6CP, EYS, TBC1D32, KLRD1, CSMD3, ADAMTSL3, BLOC1S6, STARD8, KCNE4, CYSLTR1, VPS13B, ZNF480, XAF1, RP11-455G16.1, TOGARAM2, SOD2, GRAMD4P3, REXO1L1P, SHPRH,
CFAP54, TMC2, MAB21L3, SFT2D2, SPTLC3, HTN3, ORC4, OPHN1, TCTN1, ABCC9, LINC02898, FAM241A, KIAA1328, GPR137C, MCF2L2, ZNF280D, RPS6KA5, GBP4, SCD5, PACRGL, TECRL, DELEC1, RPS4XP5, EFCAB6, TPRXL,
OR11A1, RP11-526A4.1, MGAT4C, L2HGDH, EPB41L4A, PGM5P2, FTO, MTRFR, HLA-DQA1, SPINK9, TRIM22, OR4A14P, SKINT1L, DNAJC10, HELB, IQCF3, CCDC144BP, RP11-47I22.4, ATP5F1AP10, ZC3H11D, UGT8, C4orf36, ADH4, WFDC11, LRTM3,
AC008565.1, RP11-241F15.3, SPP2, SHISA9, KIR3DX1, FAM221A, ADGRG4, CFLAR, NME7, GABRR3, EPPIN, BCO2, PARP15, UNC13C, TFPI, POU5F2, THUMPD1, SLC35E3, RP3-399J4.4, ABO, MTCO3P39, CNOT2, SCART1, SRD5A1, SMIM21,
RP11-287F9.1, TPTEP1, ALPK1, CTB-95D12.1, LCLAT1, MTND5P31, TOPAZ1, SRRM1P2, DDX4, SLC10A5P1, TEX9, RP11-225N10.3, ACSM2A, ANKRD20A10P, SLC7A13, RP4-566D2.1, ZNF26, REL, TMEM45A, ZNF431, RP11-551G24.2, RP11-153M7.3, SLC60A2, TRIM53BP, TRIM49D1,
USP33, ACSM2B, MTND4P31, CCDC30, GLIPR1L2, RGSL1, GALR1, MTND6P5, MTND6P17, C18orf63, B3GAT1, RP11-728D14.6, TLK1P1, CYLC2, RP11-769N22.2, FER, TDRD15, ZPBP, RP3-521E19.3, EFCAB3, GRAMD4P7, RP11-963H1.1, AL022344.2, RGR, HMGB3P5,
RP11-478B9.2, OR52E7P, ZDHHC21, SEC63P2, AC012497.2, BAZ2B, RP11-231I13.2, CYLC1, RP11-715F3.1, RP3-474G15.1, R3HDM2P1, RPL12P22, NFX1, RIMS2, RP11-68D16.2, CHMP1B2P, TTC6, GTF2IP2, OR4G3P, SPZ1, MTCO3P4, CBLN4, KMO, RNF125, SSTR2,
RP11-338N12.1, AC019178.3, ZNF506, SRRM1P3, CHRNA7, RP11-738O11.9, MTCO3P10, XXYAC-YM21GA2.1, OR6C76, OR4A18P, RP11-10F11.3, DNTTIP2, VN1R110P, TTC7B, RP5-837O21.2, YIPF7, XKR3, BX682235.1, OR6C71P, ZNF891, CA5A, AC009091.1, CFAP92, GTF3AP6, POLR1HASP,
OLA1P3, SLC38A6, LRRC53, RP11-213G2.5, SLC5A4P1, RP11-307A17.2, RP11-1217F2.22, CC2D2B, BMI1P1, MTND5P7, AC013470.6, ZNF829, OR2AL1P, MTND2P33, SGO1P1, RP5-1000K24.2, ETFB, AGGF1P10, C4BPB, RP11-424I3.1, MTND5P35, VN1R90P, CMB9-14B22.1, MTND5P9, VNN3P,
MTND5P24, RP11-1217F2.17, RPF2P2, CYP2C9, RP11-1267H10.4, AGGF1P9, RP11-289A15.1, LTV1P1, OR4G1P, RP1-274L7.4, RP11-950K24.2, PAICSP7, SAG, SLC25A30, PHOX2B, MTND2P5, RP11-674I16.2, SLC35G3, MAGEB4, TMEM106B, FMO11P, AGO3, MTND5P33, MORC4, MTND5P17
